Transcription factor: FBXL19 (F-box and leucine rich repeat protein 19)
Species: Homo sapiens
Database: ChEA3, GTEx co-expression library
Content: the 300 genes whose expression follows the factor's most closely across GTEx samples

Co-expressed genes (300):
KCTD13, ATXN7L3, PHF24, ABHD8, KATNB1, BAP1, EVI5L, CNNM1, STK32C, TNPO2, CSMD1, TOLLIP, TCEAL5, SOHLH1, GIT1, ABCB9, RIMS4, CHCHD6, PIN1, PNMA3, ANKRD24, DLGAP3, PAK6, ANKRD19P, DLGAP2,
NYAP1, WASF1, NUDT11, SLC30A3, MAP3K10, SERP2, RNFT2, JPH3, DNAL4, CALM3, EHMT2, DCTN1, MARK4, FBXO41, OTUB1, PPP1R9B, DPF1, BRSK1, PTPA, KCNH3, SEPTIN5, SRSF12, IP6K1, DOC2A, PDXK,
RUNDC3A, PACSIN1, CASKIN1, DLG4, RANGAP1, SPTBN2, IQCE, RETREG2, ERICH3, GRIK5, KLHDC3, HAR1B, SNPH, FSD1, ADGRB2, TRIM37, DYNLT2B, ELFN2, DISP3, DEAF1, ARHGAP33, ARHGEF4, HSD11B1L, CTNNA2, SRPK2,
LANCL2, MGAT5B, DDX25, PRKCZ, PDZD4, FOXG1, PPP4R4, STMN1, BSCL2, MAP7D2, FAM133A, NOL4, BTRC, NUDT10, CDK5R1, HPRT1, CACNG3, LIN28B-AS1, LMTK3, KCNAB2, SEPTIN3, FAM135B, GRM2, SULT4A1, KCNN1,
CEP15, MIR9-3HG, GNG3, KCNQ2, DDA1, ZFHX2, CHRNB2, TOMM34, CA11, ASPNAT, SYT16, THOP1, GNL1, ARF3, GDAP1L1, ADGRB1, MAP1A, ILDR2, CDK5, KCNK4, RNF208, COL20A1, CRACDL, SNTG1, ITPKA,
FAM120A2P, SNX32, SSX2IP, PRKAR1B, TLCD3B, DNAJC5, TAGLN3, LINGO1, ATCAY, AZIN2, PPP2R2C, FBLL1, HIPK4, NCS1, KIF3C, ACOT7, RAB3A, SHANK1, GAS2L1, SBF1, FAM169A, MTA3, STMN3, CSTPP1, CAMK2A,
LIMK1, CACNG7, JPH4, ENTREP2, NRSN2, CEND1, CAMKK1, ATP6V1F, TMEM132D, CELF5, SYT3, FXYD7, KLHDC9, SMIM45, DLG2, ELAVL2, GRIN1, AGAP3, SYN1, CHD5, TTBK1, KIF1A, ATAT1, ACSL6, ARHGAP35,
FAM171A2, FBXL16, BTBD9, FAM216A, KIF5A, GSK3A, DGKZ, CDK5R2, RAB6B, ZNF711, PPME1, NME5, SCAMP5, ISLR2, PLPPR3, SH2D5, LINC01122, FAIM2, SPATA2, LRFN2, C2orf80, LZTS1, PARD6A, PLPPR5, RELL2,
ANKRD18DP, LRRC73, STPG1, CIT, FNDC10, LINC00620, NANOS3, HIC2, CALM2, CAMK2N1, PIK3R2, GNB1, SMARCA4, ARNT2, ADGRA1, MAPK8IP2, KIAA1549L, KCTD17, LRRC4B, IDS, MAPK10, ZFR2, NPM2, PPP6R1, CLEC2L,
SVOP, PANX2, ADORA1, ASRGL1, PRRT3, SUGP1, TCEA2, OLFM1, KIF21B, BRINP2, PLCH1, MYT1L, NRG3, BRINP1, SYN3, GPR137, HPCAL4, R3HDM1, PCYT1B, REXO1, C11orf87, CPLX1, RGS7, KIAA0319, CHN1,
NACC1, KIF3A, RNF157, RPH3A, MIMT1, CELSR2, ERI3, MIR124-2HG, SCNN1D, FAM234B, CELF4, GDPD1, AP3M2, ACTR3B, NRSN1, NRGN, APBA1, COL26A1, GRIN2B, BTBD10, PPP1R7, ANKRD54, PDE6D, AP1S1, DYNLL1,
TCEAL6, KIFC2, PSD, PI4KA, SMIM10L2B, KLHL35, BTBD8, PODXL2, PRR19, GAP43, DLGAP1, VAMP2, GRIA3, YJEFN3, TYRO3, DENND6B, SNCB, LINC01649, RFX4, CABP1, PNMA8B, LIN28B, MLF2, RAB11FIP4, CCDC106
